Transcription factor: RAP2.1 (AT1G46768)
Organism: Arabidopsis thaliana
Source: AGRIS AtRegNet

DAP-seq targets, PMID 27203113 (1886):
AT-HSFB2B, LARP1c, SLP1, WRKY8, TIP, AT4G18030, AT3G20430, AT3G17920, CLC-A, WIP3, CESA5, AT3G06310, NF-YC7, AT4G05070, SYP61, AT2G32710, AGO10, AT1G37036, PTR3, AT2G32520, AT1G01471, CYP94B1, PIP5K6, ACD1, AT3G11320,
AT5G67411, AT5G35960, CYP71B5, KAN3, AT2G48020, UGP1, UDG4, SOL1, AT4G24310, RHA3B, AT1G29760, AT1G62520, SPL8, AT5G67130, AT5G49138, AT1G54095, AT1G62330, AT4G36105, AT5G57710, AT3G01690, CYP76C6, KNAT3, AT2G28810, OBF5, AT1G05135,
AT2G48090, HCA2, AT3G10810, AT3G28590, AT3G13229, IP5PII, SCL3, AT1G48960, AT5G11570, AT3G18360, AT5G43450, AT2G47960, FRB1, AT5G08580, AT2G33550, AT4G03823, ASA2, SMT2, RRP41, AT5G39410, COPT3, ABCB1, AT1G01453, AT1G21530, AT2G36632,
ERD3, AT3G59290, AT1G23560, AT1G30475, TIM13, NHD1, AT3G10440, WIP4, MKK9, ANK1, PLP8, SPD1, AT5G11770, GTE7, AT2G06822, CESA2, RIBA2, PYL6, CTL2, AT2G05790, CYP82G1, OPR2, AT3G42660, AT4G00530, AT2G20110,
AT4G10130, LCR66, AT5G64230, AT3G49820, AT2G36090, ICL, AT1G29240, RBP45B, AT4G34500, AT2G20920, AT3G55690, AT3G18535, GGT2, AT2G32070, PRP1, AT4G26540, EMB175, SCO3, AT1G16630, AT2G35430, NBR1, AT1G20970, AT5G44220, AT4G16240, AT5G01210,
AT1G77855, BMY3, BGLU6, AT2G29670, AT2G37950, CKS, AT1G79660, RPSAb, AT1G19110, DAW1, STY2, AT1G10690, FBH2, AT4G31630, AT3G50210, AT5G46270, AT3G07760, SULTR1;3, AT1G76610, XTH4, ATA1, TPR3, AT4G20840, AT5G65860, WRKY26,
AT3G58795, AT2G21230, AT3G26610, AT3G53400, ZFP8, AT1G56100, AT3G27880, RD22, AT1G80580, AT1G45688, AT1G77880, AT3G07250, GID1A, AT4G16790, PIP1;4, AT4G20080, PYL7, AT4G23520, AT3G25577, AT1G30800, AT5G58000, emb1129, YUC3, AT5G05330, RABA5E,
AT1G05270, AT1G11930, AT1G67860, RHL41, HEC1, NAC060, AT2G01023, MEF18, AT2G01480, AT1G26650, DOF2, AT1G68585, AT3G19010, AT2G21830, IRX15-L, MRLK, AT5G39090, P1R3, AVA-P2, AT4G13110, AT1G77730, AT1G07280, AT2G40233, AT2G17695, AT1G72580,
AT3G28430, AT5G67010, AT3G59052, IAMT1, IQD23, AT4G14301, IDD1, AT1G34640, CYCD4;2, AT1G12050, AT5G55100, AT5G11900, AT2G08986, AT5G56890, AT5G43410, RFC2, AT5G63380, AT2G43140, AT5G66770, MIR777, AT1G58643, AT4G27240, EMB2271, PAPS3, AT2G04090,
AT5G49920, TAF2, AT4G39170, AT1G62240, NCED3, AT3G04640, AT5G24340, AT2G29970, ARC5, AT5G01880, AT2G38000, PTAC13, AGP31, PIP2A, AT3G15180, AT1G16510, AT5G39370, AT5G47550, AT5G26790, CSLC04, LHCB4.2, AT3G60410, ARR11, BGLU29, AT2G42990,
CLC-D, CHLM, AT1G24485, SRO5, RUS1, AT5G24570, AT3G44950, HDG11, NLP7, SQE3, BEE2, AT3G54630, AT3G21320, AT1G04930, HXK1, AT2G31560, AT5G42860, AT1G78310, AT1G68470, AT5G42050, AT1G06330, AT5G40790, AT5G22100, AT5G49600, AT5G25100,
CYP702A8, AT5G28300, POLGAMMA2, AT1G65710, AT1G23040, AT3G03280, LACS3, ALN, WRKY28, PPa4, QWRF2, AT3G12760, RACK1C_AT, AT3G11580, AT5G03030, AT3G57780, PCS1, AT4G29735, AT1G79030, FH8, AT1G21790, NKS1, AT1G29195, GATA9, AT2G24255,
NRS/ER, AT3G14890, MSL3, AT5G46874, AT5G66840, AT5G02430, MYB73, KAT3, AT1G22230, AT1G63830, MSR1, AT5G17700, ATL5, AT5G50360, TCP4, PIL5, SUS1, PPOX, AT3G24065, AT5G04680, EXL7, AT4G29030, AT1G75360, AT1G05870, AT4G20880,
CRF8, AT3G02740, 4CL2, ZIP8, pEARLI4, SS3, ERF14, AT5G07730, AAT, AT4G08330, MPK20, LSH4, AT5G35760, RCI2B, WRKY7, AT5G16380, AT4G11870, AT5G41450, AT1G56500, PRF5, AT1G32290, AT3G06778, GIS2, AT5G61412, AT2G40200,
ATL43, AT5G09430, AT2G36320, CLE43, AT4G36510, COBL7, SAM-2, LRX2, AT5G01740, AT5G17070, AT1G53530, AT3G14240, KIWI, AT4G35380, AT2G18670, MAT3, NIT2, AT2G01680, AT1G14680, UGT75B1, NAM, AT1G07870, XT2, RSW10, KPHMT1,
CKX4, AT1G22200, AT1G24600, AT3G45965, NSF, AT1G77830, AT2G05590, AT1G44414, TOR, WOX13, VFB1, AT1G32975, AT5G47660, NAGS1, AT5G18600, AT2G05580, AT5G58530, TEL2, AT2G46940, AT5G15940, AT1G04430, AT5G44040, ACR7, AT1G47271, AT4G10270,
AT5G02460, AT4G35240, AT3G10439, PME61, LBD29, AT5G27990, AT5G57070, SKS6, HCF243, GAUT11, NRT1.1, ENODL19, AT1G59535, AT3G01705, AT3G15520, FZL, Hop1, RBL3, PRA1.E, OXS2, GH3.1, AT2G02780, AT2G16367, C/VIF2, AT2G19410,
H2AXA, AT3G21215, ASPGB1, AT2G20330, COL4, AT1G68270, RHA3A, CSTF77, RBP47C, FH4, PFK5, AT3G13510, AT1G44191, AT2G40400, EMB2795, FIM1, BT3, RR10, ATRER1C1, AT1G62790, GH9C2, AT3G44430, AT5G10700, AT1G53163, VLN3,
AT5G38600, AT2G24650, CEL5, CEN2, PAD2, AT4G37280, AT1G02870, AT4G01400, TPR12, STN8, PPX1, HA2, AT5G45275, AT5G65530, SUN1, smB, HTB2, ATG8E, AT1G15840, AT4G14300, NF-YB3, DEAR2, PTAC17, AT3G47670, PERK15,
RWA2, AT1G23100, AT3G48980, AT3G30335, AT3G61020, BETA-VPE, LBD20, FRS2, AT1G31720, AT4G04990, AT3G03776, TRS120, AT3G60966, AT1G48590, BCB, PIN6, PIF4, NCRK, AT2G16990, AT4G19410, AT5G14105, AT1G30700, AT5G57123, AT3G06130, PHOT1,
BBX18, LAC1, AT1G50780, GATL3, AT3G58640, AT3G57400, AT2G42220, AT4G37690, AT5G49840, AT4G30097, AT2G40270, AT1G25570, AT1G56210, IDD4, YUC4, TTL1, AT4G39795, AT5G66940, AT5G42405, BLI, SIEL, CCR3, AT1G53440, bZIP7, TSD2,
AT3G55350, NVL, AT1G76670, NRT1.6, HAT9, ROF1, EMB3135, AT4G29000, AT1G35830, AT1G60380, NUDX26, AT5G36210, SPT, AT2G13830, AT1G02405, AT3G23940, HAC5, DPA4, AT4G37445, GRP-3, emb1997, AT1G62500, RECQ4A, AT3G07310, CSLB04,
BTI3, AT3G21290, AT2G40360, ETP1, AT5G67000, AT3G31314, AT5G61990, ABCB9, AT4G02370, AT1G29790, AT5G51670, AT3G60810, AT1G02110, RR20, AT4G26030, KEA4, LSP1, AT2G17860, SDP1-LIKE, AT4G24970, AT5G11700, AT1G49150, AK-HSDH II, CSP3, ATG18G,
PMT5, AT3G07565, AT2G31940, AT3G49300, AT1G19140, AT2G15320, AT2G11140, AT4G20325, AT3G41761, HEC3, PAA1, CYP705A23, AT2G42550, IRT2, AT4G34280, AT2G37580, AT5G58680, AT2G46535, MUR3, AT5G20160, AT1G27090, AT5G31804, AT5G12940, AT2G45590, AT5G11720,
AT1G51610, AT1G75800, UGT85A5, ATL9, AT5G05820, KIN11, AT3G57070, AT2G45670, AT5G53270, cycp3;1, AT2G16210, TLP7, AT3G53402, FLA2, AT5G13030, AT4G29780, HB25, AT4G12520, AT2G33000, AT3G29644, PHOS34, AT5G63820, AT5G41940, AXS2, AT4G36610,
LBD9, MTHFR2, FH6, AT1G62422, ARC6, CYP96A5, AT4G21926, ARA12, AT5G44565, AT5G12000, AT4G03260, AT1G27210, AT3G06070, AT3G22800, AT5G59170, PGL34, TBL28, AT4G11270, ATZW10, AT1G15800, EMB2730, AT4G10030, AT2G35580, AT1G69580, AT1G69080,
PRA1.B4, AT5G51910, AT1G25530, NANA, GolS3, AT3G19020, AT1G60230, ALMT9, HDA9, OEP7, AT3G62810, AT3G31425, AT1G35110, EMB2219, PEN2, AT3G17050, GH9B18, AT2G22900, AT2G22590, AT1G15830, WNK2, MAP65-8, AT5G04160, FLA8, CMPG2,
AT5G19090, MAN2, AT1G22410, IPP2, AT3G24600, AT1G32630, ABCG31, BGLU16, AT5G65300, AT5G53750, ABCF2, AT1G28685, AT3G54290, AT1G64530, AT3G25990, GSA1, AT2G37830, AT1G61660, CESA1, AT5G38300, FLA1, AT5G60460, AT2G24560, AT2G35880, AT3G44150,
AT2G16760, ATP-PRT2, GSL05, AtHB23, AT3G62590, AT3G51190, AT1G68568, ERF7, GIP1, AT1G35700, RALFL33, AT2G10602, VFB3, SRF6, AT1G36395, AT1G63040, NIC2, CP1, SHM1, MLP423, AT1G77680, RXF26, AT1G75550, EMB3143, AT1G64700,
AT1G30780, ATG8H, IQD31, PIN3, PGA4, AT2G22600, AT2G25800, UCC3, CRF6, AT1G01930, AT3G13845, NAC073, ECI1, AT3G29300, AT1G08165, CDC48C, AT2G41750, AT3G10760, AT1G61730, GORK, AT1G30730, AT1G78410, AT1G30870, TCP14, AGT2,
AT3G09060, STR16, AT1G72880, PSB29, AT3G61920, HVA22K, AT3G15780, HVA22E, THFS, AT2G38730, AT2G01970, AT1G67760, AT1G68340, OPR1, AT1G31150, AT4G18570, AT5G35570, SON1, AT3G19430, AT5G41190, GPAT2, AT3G58630, AT3G44140, DGR2, AT5G66607,
AT3G09630, LYK4, GH9B8, UGT87A2, TPR2, AT4G33870, DEAR3, CINV1, ARP6, AT1G77260, AT3G20978, AT3G23370, MORF1, AT5G46260, AGF1, AT2G28920, AT4G38810, AT2G19790, AT2G13960, CYCP1;1, NEK3, MPK4, AT3G18310, GAE6, AT5G05090,
ICME-LIKE1, WRKY58, AT3G18880, AT3G13175, CFM2, CIA2, HSF1, CHX21, AT5G66816, CAT6, AT4G29020, ATMDAR2, AT3G22968, OFP12, AT1G19835, NTRA, AT4G11950, RD21A, AT1G31240, NHL1, MOL1, NodGS, AT2G27935, AT2G25697, AT3G09140,
AT1G29470, AT3G17580, AT5G65660, PERK13, GRP4, HSL1, AT3G14067, AT3G30460, AT4G03600, AT4G38260, AT4G01410, AT1G48750, DAA1, AT5G17760, ADF5, AGP4, RKF3, AT4G01270, CYP71B10, AT3G48800, AT1G01810, RPL, AT5G53260, AT2G34190, AT5G01170,
MCT2, AT4G28080, AT3G50685, AT3G21330, AT2G33690, AT3G06440, HSFA3, AT1G11070, CCR4, AT5G44080, AT5G11550, AT4G21890, CYP71B31, GLT1, FCLY, AT3G01630, AT1G80180, YUC6, AT2G15440, AT2G27310, AT1G49580, AT1G55365, AT5G54210, AT2G40250, AT5G40800,
EXPB1, MAN5, XBAT33, TH8, AFH1, PRA1.G1, AT2G36950, AT2G42040, EMB1467, AT1G17270, AT1G28390, IDL5, Phox4, AT4G05500, PAO1, SERAT1;1, AT2G04190, ATMS1, AT5G52970, AT1G17620, AT3G60730, AT5G11840, TBL5, AT1G04660, AT1G66890,
AGL77, WPP2, AT2G25760, AT5G59070, AT3G28330, AT1G29160, HLS1, 5PTASE11, SWI1, AT3G14800, AT5G55010, AT3G22970, AIRP2, AT3G41979, ACA10, AT4G17840, CYCJ18, PFK2, MCM4, SLK1, AT1G62010, AT3G29773, AT3G02242, NTT, AT3G07480,
AT4G07965, MDHAR, AT5G13760, AT1G18486, AT5G15581, ILP1, AT4G08106, AT3G07790, WOX1, ATHB13, DELTA-TIP, AT3G19274, CPSF30, AT5G19630, AT3G60897, SLD2, TPS10, PIN4, AT1G33020, AT5G52430, AT1G64385, OPS, CNI1, TCP8, XTH6,
SRS6, AT1G62333, AT4G37660, AT3G19070, AT1G25682, AT4G19270, AT3G30582, PLP3a, SULTR3;2, AT4G29400, AT4G14380, AT3G19990, SUVR4, AT3G43270, AT5G27690, BGLU33, AT5G47420, AT1G35600, AT1G26880, AT1G78850, AT2G41610, AT5G01595, EXO70D3, PUM20, AT2G43480,
IBR3, AT5G66560, PLA-I{beta]2, AT2G37310, AGP6, RBP47C', AT1G07200, AT5G20260, AT1G72530, CRCK2, ABR1, PGPS2, CRR21, MEI1, SAHH2, AT3G03890, AT3G48240, AT3G04900, CEJ1, LRX1, AT1G34315, AT2G43150, AT1G70630, AT5G48550, AT3G11591,
PRP2, EXPA4, AT5G61560, AT5G09850, AT1G04800, ABCA5, OFP7, GAUT3, AT5G54400, AT3G10040, ATCSLA09, AT1G23390, AT1G17345, AT1G76870, AT4G37420, EXO70H7, AT4G22770, AT3G26750, AT2G36571, AT1G01350, AT1G71850, BGAL3, MIR171b, AT1G71690, AT1G72500,
HB34, sks15, XTH8, AT5G05550, AT3G25700, ROH1, LBD11, CYP71B21, AT1G19310, AT3G49230, EXL4, AT1G36150, HDA6, AT4G12410, AT3G61200, AT5G29058, BZIP25, AT1G16520, AT1G26660, AT1G29530, AKRP, FLA7, TLP11, AT2G23540, AT3G47030,
AT3G10080, AT5G08540, AT2G45630, AT1G11360, PDC3, AT4G24780, PERK12, AT3G56770, PDE331, AT1G52905, AT4G33660, HON4, AT2G15345, AT1G71520, AT3G60110, AT1G19170, AT2G27580, TFIIB, AT3G08740, AT5G42635, LRP1, AT4G32220, AT1G14780, MEE31, AT2G39980,
CLT3, AT3G56270, TPS03, AT3G49630, BXL1, MTO1, AT4G16670, AT1G52342, AT1G76185, AT5G23100, AT2G42150, RLK902, PCL1, AT5G04170, AT1G31850, AT5G44230, AT5G44060, RKP, AT5G46900, FBH4, AT1G06880, AT1G31310, ENODL16, AT1G18290, AT3G25960,
AT3G51930, AT2G43490, AT3G24840, AT2G04790, AT3G53840, SLAH1, AT2G45040, AT5G11940, AT2G13975, AT5G65290, AT5G63350, OFP1, AT3G01810, CK1, AT2G34970, AT1G13390, AT1G65070, HKL3, BAM1, PRA1.B1, BAM5, CSI1, AT3G16330, AT3G21755, FBS1,
AT1G54420, PRMT11, CYP707A2, AT3G13672, AT2G35920, SCPL7, AT4G36660, AT5G50150, ASF1B, AT3G27130, AT3G42150, AT5G02970, PRA1.F4, SAUR9, AT4G02820, NP3, AT4G38401, AT5G60990, AT5G65170, PAB4, AT5G46890, AT5G65305, AT4G12790, AT1G79245, AT1G56670,
AT4G32800, KT2, HAM1, PERK6, 4CL3, AT4G17440, AT3G06780, AT3G20390, AT4G29905, pPLAIIIbeta, GYRA, AT4G32920, AT1G75000, AT5G11090, HON5, AT5G24070, PPDK, NRT2.5, PAB3, RLK, AT1G10140, AT1G01180, AT4G39952, AT3G05100, GolS1,
AT2G46735, HAI2, AGP1, AT3G27610, CCP2, AT4G24170, ADK1, ABCG12, AT3G50650, AT1G19960, AT4G09560, AT4G10390, RP1, AT3G19690, AT5G62280, MAP70-1, ATBETAFRUCT4, AT4G12290, NADP-ME4, ENODL17, AT4G04221, AT1G67865, AT4G34415, AT1G12380, XTH32,
EXPA9, CYP709B2, AT3G57420, ChiC, AT5G46080, AT3G28160, AT1G19230, YUC1, AT5G07140, RAP2.10, AT4G32030, AT2G35840, TBL41, MES7, AT3G01400, ABCB17, AT5G03140, OTP43, HVA22D, AT5G01980, NIP6;1, AFP2, BEL10, GPAT6, AT5G38197,
MYB97, AT3G28193, AT1G30720, CUL4, AT5G40316, AT3G02060, AT4G24610, AT4G03816, LDL1, TIC, AT3G44610, MGL, AT3G15110, AT1G66235, AT1G63550, AT5G43530, AT1G14090, APRR2, AT3G11770, HAM2, AT1G49650, NAC028, DL1D, CYP716A2, AT3G52605,
ATX1, AT2G19780, BSK9, TCP9, AT3G15680, AT1G50450, AT2G02061, CRF1, AT1G33250, COL5, AT5G38310, AT4G10750, AGP18, PHT4;2, AT5G34930, AT5G07685, AT5G44350, U11/U12-31K, AT3G07320, PLP9, CAK4, AT3G53370, AT3G20980, LAC10, CYP705A25,
AT3G09430, UNE7, AT1G03520, MYBR1, AT3G02930, AT1G76880, AT5G50012, CLPS5, GAUT15, LSH10, AT3G59230, UMAMIT21, GRP7, BAG1, AT4G15120, AT3G48550, AT1G25400, MGT4, CSLC5, AT1G35200, AT1G75710, AT4G39838, ERF-1, FRI, AT5G06050,
AT3G22560, UGT78D2, AT5G15120, NIC3, FAC1, AT5G57010, AT1G69950, AT1G22480, WES1, SADHU10-1, AT3G60980, AT5G51440, AT2G21130, PUB12, PLC5, AT5G03380, AT5G06670, AT3G48460, ADS2, AT5G23955, AT5G57570, ROS3, AT5G01250, POM1, PLSP1,
MBD1, YUC7, sks5, AT5G17350, AT4G07915, AT3G19500, FBW2, DCL1, AT2G42270, AT1G51410, PUB23, AT1G75860, AT1G20132, BRIZ1, MEE50, AT1G33265, TBL2, AT5G14860, AT3G15470, AT1G15825, LHCB2.2, BPM2, RALFL34, AT4G03480, REF6,
AT5G65880, AT1G69900, LYM1, AT4G22360, GSL1, AT4G14330, AT3G54510, AT5G11930, AT1G14590, AT2G31585, AT5G64320, LOX4, GRP23, UMAMIT45, WRKY3, AT3G55430, BZO2H1, AT5G44575, HB33, AT3G15534, CIPK18, AT4G22620, PUB45, QRT3, AT2G23690,
AT1G56540, AT2G25200, SCAMP2, AT2G33793, AT5G17780, AT1G64710, AT1G80130, KAK, AT5G02870, AUX1, AT5G61880, AT3G13900, AT1G11770, CSP41A, AT5G40540, AT3G22070, AT5G35370, AT1G79630, AT2G19660, AT4G29240, AT5G03795, AT2G42320, AT1G74440, AT5G24316, AT5G60800,
AT4G17453, AT1G75530, AT1G53620, AT2G32580, AFH14, AT3G57540, IQD3, AT5G01849, AT4G13615, GATA4, AT5G62720, BSK1, AT5G43240, AT2G19250, AT1G54500, MIND, AT2G37530, GSTU4, 5PTASE13, TCP1, AT3G15700, CHX24, CCD7, ACBP2, GLR1.1,
AT1G02460, BSK7, DRT102, MES5, AT5G67455, AT2G25330, AT4G28330, MYC2, ZIP5, AT1G13930, HB23, AT1G54200, RSZ22, AT5G63410, PERK14, AT5G62580, AT2G13660, AT1G71530, AT3G27416, AT1G53210, AT2G09800, AT4G33970, AT3G07910, MP, SKIP2,
UPL2, TRM22, ABCI21, AT5G43020, AT3G28830, HAT1, GSTT2, SHN2, ROD1, LSH6, AT5G56140, UNE14, DHS1, AT2G19630, AT4G16750, ABCG5, PTR1, KCO5, AT5G06480, NCED9, AT5G09820, MYB0, LHT1, ABO5, AVP1,
AT1G35780, AT3G60328, AT3G13560, AT1G65950, AT1G02810, PRP4, AT1G70270, AT5G50010, MED22B, AT4G24060, AT1G11380, AT2G32350, PDC2, AT3G25805, AT1G18680, AT4G02010, AT2G44630, AT2G38070, AT4G40070, YAB3, MAPKKK18, BUBR1, BEH1, AT4G21213, AT2G40760,
AT3G12970, AT2G46300, AT4G27720, AT3G25600, RDUF2, AT1G45163, AT1G11608, AT1G71370, OFP16, GATL2, AT1G21475, GTL1, SERAT2;1, AT2G38870, AT1G04680, AT4G06700, AT1G25320, AT4G22290, EDA18, CLE5, ABCG18, AT3G14480, AT2G42520, EBF2, GPP1,
IDD12, CYP707A1, SBT1.3, AT3G25790, GL3, AT4G16040, ANL2, AT5G56240, GH9B7, GER2, FIB2, AT4G31890, AT1G45140, AT1G09176, AT2G28440, AT5G63190, APS4, AT4G16490, AT5G51920, AT4G39760, AT3G23450, RCF3, AT4G29200, AT5G55180, RGL3,
HIPP27, PHS1, MKS1, AT5G58020, AT4G34480, AT1G67035, PyrD, AT4G18650, AT5G28442, AT1G06640, AT3G63095, AT5G23212, AT5G11230, AT3G09160, AT1G49490, HB16, AT2G45870, INVH, AT1G55928, AT1G02391, AT4G12050, AT5G16550, CYP71B22, AT3G50140, AT1G61080,
emb2458, AT3G54802, AT1G10350, AT5G50011, ARLA1C, AT3G53600, RAS1, LRX3, AT5G35660, TFL2, PMT2, LYK3, AT3G09310, SWEET9, AT5G27095, SK13, AT5G20560, AT3G07340, AtRZ-1c, AT3G54450, AT1G11850, AT3G02750, NSH3, AT1G69050, FLA17,
AT5G67640, AT5G14370, APRR4, AT5G64430, AT2G30560, TOE3, AT2G28510, PAO3, AT5G09620, LTI78, AT4G12650, AT2G20050, AT1G62981, RABA6b, SQE6, SR1, AT1G73240, AT1G45760, SBT3.3, AT3G57500, AT5G15750, AT2G45780, MAP70-2, GLDH, AT5G14690,
GGR, PHYA, JP630, EB1a, GSTU13, MSL4, AT2G36695, EGL3, AT3G09915, AT1G29720, CESA6, AT2G10614, EMB2369, BIP2, STO, AT5G61350, PSB27, AT3G49220, IPT6, AT1G57610, AT5G15060, PYL2, AT5G45000, CYP94D1, AT3G13500,
ELC-Like, AT3G20820, GT18, AT1G28600, AT1G14580, HIP1, AT5G38720, SK4, AT1G18360, AT3G15250, SUVR2, AT4G22020, AT3G60800, AT3G22410, UGT89B1, AT1G61760, AT1G67570, AT4G22470, GSTU6, AT4G01985, ABCG34, AT4G21437, LOG6, AT5G04390, AT3G51720,
AT5G65470, AT3G33058, AT5G05250, AME3, AT1G70990, AT3G20975, LGT9, UGT71C1, AT1G78040, EMP1, AT1G53610, AT1G06980, AT2G02730, AT3G05470, AT5G41810, PAP25, AT1G47470, AT3G27025, AT2G47610, AT2G46520, AT3G03270, NAC075, AT3G09980, AT5G65650, AT3G25060,
TAF13, AT2G40130, KNAT4, AT5G06700, P58IPK, AT5G19025, COR47, AT1G77330, AT5G56880, AT3G07120, AT2G43460, TRM25, BON2, PIN1, AT5G57310, AT1G55450, AT5G04420, AT3G51990, AT3G26130, AT2G40116, EB1B, AT2G37980, AT3G17130, AT5G62210, AT1G45010,
WDR5a, AT3G54000, GCR1, AT1G23300, AT5G03660, AT5G43870, BLH2, PHT4;3, IDD2, AT3G25030, JMJD5, AT3G10986, AMR1, CDPK1, AT3G55870, At17.1, AT4G33940, AT3G02250, MC2, AT5G46730, WNK7, BPM1, AT4G16550, GIK, RGF6,
AT2G13440, AT5G19730, AT3G61721, AT3G45770, RAP2.12, AT4G09649, GDU6, XXT5, AT4G38760, AT3G33055, AT3G24480, AT3G04040, MEE38, AT5G44570, AT1G01540, AT1G78020, ATPD, PME38, AT5G02450, WRKY57, ENODL14, AT4G30040, FTRA1, SOS5, AT5G24820,
AT5G02330, CSLC12, NDL2, XIB, AT5G51590, ROXY1, CYP84A4, AT5G37130, ARIA, AT4G14740, MEE59, ROC3, HB6, ABCC7, AT4G00390, AT1G71170, XLG2, OEP37, AT1G31090, AT4G01810, AT2G35540, AT3G51290, E2F3, AT5G15010, RCAR1,
PG2, AT1G57650, AGP9, GATA29, AT2G28120, AT1G65385, CCR1, TIP3;1, OBP4, FOLT1, AT1G29730, AT5G48560, AT5G23950, AT1G72160, MCM6, TIP2, AT5G01110, AT1G33450, AT2G04235, AT5G37790, GATA19, AT3G48510, SFC, ESC, ENODL8,
QUA1, PS1, MSR2, EXPA14, FMO GS-OX4, AT5G49110, CSDP1, AT5G41140, PXY, MMZ3, AT1G27990, AT3G53930, MRPL11, TCP17, AT5G17830, HPR3, PAB8, AT1G12570, AT2G32380, OMR1, AT3G19320, AT5G51800, AT4G17975, AT3G45256, AIL6,
AT3G52470, AT3G22180, PUT2, AT3G18950, RAP2.1, AT4G23540, AT4G23090, AT5G16740, AT4G26830, AT2G15880, AT1G72600, AT5G50860, AT4G10480, AT1G20680, AT5G04690, VHA-A3, AT5G65740, AT1G02070, FBH3, AT4G38405, ANTR2, XTH24, NSP1, AT1G72240, AT2G01790,
AT3G13980, AT3G23090, AT4G04601, AT1G08050, AT5G35870, AT4G35320, AT2G25130, AT4G28405, BBX13, ERF11, AT5G54630
